Gene set: pharyngeal system development (GO:0060037)
Species: Danio rerio
Database: FishEnrichr library GO Biological Process GeneRIF Predicted zscore
Set type: genes predicted for the term from their co-expression with genes already linked to it

Genes (79):
ackr3b actc2 ajuba amotl2a arf1 bcl2l10 boc cav1 cdh2 cfap298 clint1a col12a1a col12a1b col1a1a col1a1b crabp2a creb3l2 cxadr dlx3b dtnba dusp6 efnb2b ehd1b fermt2 fgf3
fn1a fxyd3 gas6 gpc4 grhl1 hspb11 hspb7 inppl1a ism1 itga5 jam3b jun jupa krt8 lamb1a ldb3a lrrc39 ltbp3 lum mdka mmp14a mmp14b mmp2 myo1ea net1
nog2 nppa nppb pard6gb plod1a plxnb2a.1 rasl11b rock2a ror2 s1pr1 sfrp5 slc2a10 smad1 smo sparc stk36 sulf1 tbx5a tnnt2a tp63 tpm4a trim63a uqcrb vclb wls
wnt2 wnt3 wnt5b yap1
